Organism: Homo sapiens
Source: Human Protein Atlas (part 1 of 4)

Genes (15905):
A1BG A1CF A2ML1 A4GNT AAAS AADAC AADAT AAGAB AAK1 AAMDC AAMP AANAT AAR2 AARD AARS1 AARS2 AARSD1 AASDH AASDHPPT AASS AATF ABAT ABCA1 ABCA10 ABCA2
ABCA5 ABCA6 ABCA7 ABCB1 ABCB11 ABCB4 ABCB5 ABCB7 ABCB8 ABCB9 ABCC10 ABCC11 ABCC12 ABCC3 ABCC5 ABCD4 ABCE1 ABCF1 ABCF2 ABCF2-H2BK1 ABCF3 ABCG1 ABCG2 ABCG4 ABHD1
ABHD10 ABHD11 ABHD12 ABHD12B ABHD14A ABHD14A-ACY1 ABHD14B ABHD16B ABHD17A ABHD17B ABHD17C ABHD18 ABHD2 ABHD3 ABHD4 ABHD5 ABHD8 ABI1 ABI2 ABI3 ABI3BP ABITRAM ABL1 ABL2 ABLIM1
ABLIM2 ABLIM3 ABO ABR ABRA ABRACL ABRAXAS1 ABRAXAS2 ABT1 ABTB1 ABTB2 ABTB3 AC004556.3 AC005726.1 AC007325.1 AC007325.2 AC007325.4 AC008162.2 AC009403.2 AC011043.1 AC023491.2 AC132217.2 AC141272.1 AC145212.1 AC213203.1
AC233755.2 ACAA1 ACAA2 ACACA ACACB ACAD10 ACAD11 ACAD8 ACAD9 ACADL ACADM ACADS ACADSB ACADVL ACAN ACAP1 ACAP2 ACAP3 ACAT1 ACAT2 ACBD3 ACBD4 ACBD5 ACBD6 ACBD7
ACCS ACCSL ACD ACE ACHE ACIN1 ACKR5 ACLY ACMSD ACO1 ACO2 ACOD1 ACOT1 ACOT11 ACOT12 ACOT13 ACOT2 ACOT4 ACOT6 ACOT7 ACOT8 ACOT9 ACOX1 ACOX2 ACOX3
ACOXL ACP1 ACP2 ACP3 ACP5 ACP6 ACP7 ACSBG1 ACSBG2 ACSF2 ACSF3 ACSL1 ACSL3 ACSL4 ACSL6 ACSM1 ACSM2A ACSM2B ACSM3 ACSM5 ACSS1 ACSS2 ACTA1 ACTA2 ACTB
ACTBL2 ACTC1 ACTG1 ACTG2 ACTL10 ACTL6A ACTL6B ACTL7A ACTL7B ACTL8 ACTL9 ACTMAP ACTN1 ACTN2 ACTN3 ACTN4 ACTR10 ACTR1A ACTR1B ACTR2 ACTR3 ACTR3B ACTR3C ACTR5 ACTR6
ACTR8 ACTRT1 ACTRT2 ACTRT3 ACVR1 ACVR1B ACVR1C ACVRL1 ACY1 ACY3 ACYP1 ACYP2 ADA ADA2 ADAD1 ADAD2 ADAM10 ADAM15 ADAM17 ADAM18 ADAM22 ADAM23 ADAM29 ADAM32 ADAM7
ADAM8 ADAMDEC1 ADAMTS1 ADAMTS10 ADAMTS13 ADAMTS17 ADAMTS18 ADAMTS20 ADAMTS4 ADAMTS9 ADAMTSL1 ADAMTSL5 ADAP1 ADAP2 ADAR ADARB1 ADARB2 ADAT1 ADAT2 ADAT3 ADCK1 ADCK2 ADCY1 ADCY10 ADCY2
ADCY3 ADCY4 ADCY6 ADCY7 ADCY8 ADCY9 ADCYAP1R1 ADD1 ADD2 ADD3 ADGB ADGRA2 ADGRA3 ADGRB2 ADGRD1 ADGRE1 ADGRE5 ADGRF3 ADGRG1 ADGRG5 ADGRG6 ADGRL1 ADGRL4 ADGRV1 ADH1A
ADH1B ADH1C ADH4 ADH5 ADH6 ADH7 ADHFE1 ADI1 ADIG ADIPOR1 ADIRF ADISSP ADK ADM ADNP ADNP2 ADO ADORA2A ADPGK ADPRH ADPRHL1 ADPRM ADPRS ADRA1B ADRM1
ADSL ADSS1 ADSS2 AEBP1 AEBP2 AEN AFAP1 AFAP1L1 AFAP1L2 AFDN AFF1 AFF2 AFF3 AFF4 AFG1L AFG2A AFG2B AFMID AFTPH AGA AGAP1 AGAP2 AGAP3 AGAP4 AGAP5
AGAP6 AGAP9 AGBL1 AGBL2 AGBL3 AGBL4 AGBL5 AGFG1 AGFG2 AGGF1 AGK AGMAT AGMO AGO1 AGO2 AGO3 AGO4 AGPAT3 AGPAT4 AGPS AGR2 AGR3 AGRN AGTPBP1 AGTRAP
AGXT AGXT2 AHCTF1 AHCY AHCYL1 AHCYL2 AHDC1 AHI1 AHNAK AHNAK2 AHR AHRR AHSA1 AHSP AICDA AIDA AIF1 AIF1L AIFM1 AIFM2 AIFM3 AIG1 AIM2 AIMP1 AIMP2
AIP AIPL1 AIRE AIRIM AJM1 AJUBA AK1 AK2 AK3 AK4 AK4P3 AK5 AK6 AK7 AK8 AK9 AKAIN1 AKAP1 AKAP10 AKAP11 AKAP12 AKAP13 AKAP14 AKAP17A AKAP19
AKAP3 AKAP4 AKAP5 AKAP6 AKAP7 AKAP8 AKAP8L AKAP9 AKIP1 AKIRIN1 AKIRIN2 AKNA AKNAD1 AKR1A1 AKR1B1 AKR1B10 AKR1B15 AKR1C1 AKR1C2 AKR1C3 AKR1C4 AKR1C8 AKR1D1 AKR1E2 AKR7A2
AKR7A3 AKR7L AKT1 AKT1S1 AKT2 AKT3 AKTIP AL354822.1 ALAD ALAS1 ALAS2 ALB ALDH18A1 ALDH1A1 ALDH1A2 ALDH1A3 ALDH1B1 ALDH1L1 ALDH1L2 ALDH2 ALDH3A1 ALDH3A2 ALDH3B1 ALDH3B2 ALDH4A1
ALDH5A1 ALDH6A1 ALDH7A1 ALDH8A1 ALDH9A1 ALDOA ALDOB ALDOC ALG1 ALG11 ALG13 ALG1L2 ALG2 ALG5 ALG9 ALK ALKAL2 ALKBH1 ALKBH2 ALKBH3 ALKBH4 ALKBH5 ALKBH6 ALKBH7 ALKBH8
ALLC ALMS1 ALOX12 ALOX12B ALOX15 ALOX15B ALOX5 ALOXE3 ALPG ALPI ALPK1 ALPK2 ALPK3 ALPL ALPP ALS2 ALS2CL ALX1 ALX3 ALX4 ALYREF AMACR AMBP AMBRA1 AMD1
AMDHD1 AMDHD2 AMER1 AMER2 AMER3 AMFR AMHR2 AMMECR1 AMMECR1L AMN AMN1 AMOT AMOTL1 AMOTL2 AMPD1 AMPD2 AMPD3 AMPH AMT AMZ1 AMZ2 ANAPC1 ANAPC10 ANAPC11 ANAPC13
ANAPC15 ANAPC16 ANAPC2 ANAPC4 ANAPC5 ANAPC7 ANGEL1 ANGEL2 ANGPT1 ANGPTL2 ANGPTL4 ANGPTL8 ANHX ANK1 ANK2 ANK3 ANKAR ANKDD1A ANKDD1B ANKEF1 ANKFN1 ANKFY1 ANKHD1 ANKHD1-EIF4EBP3 ANKIB1
ANKK1 ANKLE1 ANKLE2 ANKMY1 ANKMY2 ANKRA2 ANKRD1 ANKRD10 ANKRD11 ANKRD12 ANKRD13A ANKRD13B ANKRD13C ANKRD13D ANKRD16 ANKRD17 ANKRD18A ANKRD18B ANKRD2 ANKRD20A1 ANKRD22 ANKRD23 ANKRD24 ANKRD26 ANKRD27
ANKRD28 ANKRD29 ANKRD30A ANKRD30B ANKRD30BL ANKRD31 ANKRD33 ANKRD33B ANKRD34A ANKRD34B ANKRD34C ANKRD35 ANKRD36 ANKRD36B ANKRD36C ANKRD37 ANKRD39 ANKRD40 ANKRD40CL ANKRD42 ANKRD44 ANKRD45 ANKRD46 ANKRD49 ANKRD50
ANKRD52 ANKRD53 ANKRD54 ANKRD55 ANKRD6 ANKRD60 ANKRD61 ANKRD62 ANKRD63 ANKRD65 ANKRD66 ANKRD7 ANKRD9 ANKS1A ANKS1B ANKS3 ANKS4B ANKS6 ANKUB1 ANKZF1 ANLN ANO1 ANO10 ANO3 ANO4
ANO7 ANP32A ANP32B ANP32D ANP32E ANTKMT ANTXR1 ANTXR2 ANTXRL ANXA1 ANXA10 ANXA11 ANXA13 ANXA2 ANXA2R ANXA3 ANXA4 ANXA5 ANXA6 ANXA7 ANXA8 ANXA8L1 ANXA9 AOC2 AOC3
AOPEP AOX1 AP1AR AP1B1 AP1G1 AP1G2 AP1M1 AP1M2 AP1S1 AP1S2 AP1S3 AP2A1 AP2A2 AP2B1 AP2M1 AP2S1 AP3B1 AP3B2 AP3D1 AP3M1 AP3M2 AP3S1 AP3S2 AP4B1 AP4E1
AP4M1 AP4S1 AP5B1 AP5M1 AP5S1 AP5Z1 APAF1 APBA1 APBA2 APBA3 APBB1 APBB1IP APBB2 APBB3 APC APC2 APCDD1 APCDD1L APEH APEX1 APEX2 API5 APIP APLF APLP1
APLP2 APMAP APOA1 APOA2 APOBEC1 APOBEC2 APOBEC3A APOBEC3B APOBEC3C APOBEC3D APOBEC3F APOBEC3G APOBEC3H APOBEC4 APOBR APOH APOL2 APOL3 APOL4 APOL5 APOLTP APOM APOO APP APPBP2
APPL1 APPL2 APRT APTX AQP7 AQR AR ARAF ARAP1 ARAP2 ARAP3 ARB2A ARC ARCN1 AREL1 ARF1 ARF3 ARF4 ARF5 ARF6 ARFGAP1 ARFGAP2 ARFGAP3 ARFGEF1 ARFGEF2
ARFGEF3 ARFIP1 ARFIP2 ARFRP1 ARG1 ARG2 ARGFX ARGLU1 ARHGAP1 ARHGAP10 ARHGAP11A ARHGAP11B ARHGAP12 ARHGAP15 ARHGAP17 ARHGAP18 ARHGAP19 ARHGAP20 ARHGAP21 ARHGAP22 ARHGAP23 ARHGAP24 ARHGAP25 ARHGAP26 ARHGAP27
ARHGAP28 ARHGAP29 ARHGAP30 ARHGAP31 ARHGAP32 ARHGAP33 ARHGAP35 ARHGAP36 ARHGAP39 ARHGAP4 ARHGAP40 ARHGAP42 ARHGAP44 ARHGAP45 ARHGAP5 ARHGAP6 ARHGAP8 ARHGAP9 ARHGDIA ARHGDIB ARHGDIG ARHGEF1 ARHGEF10 ARHGEF10L ARHGEF11
ARHGEF12 ARHGEF15 ARHGEF16 ARHGEF17 ARHGEF18 ARHGEF19 ARHGEF2 ARHGEF25 ARHGEF26 ARHGEF28 ARHGEF3 ARHGEF33 ARHGEF35 ARHGEF37 ARHGEF38 ARHGEF39 ARHGEF4 ARHGEF40 ARHGEF5 ARHGEF6 ARHGEF7 ARHGEF9 ARID1A ARID1B ARID2
ARID3A ARID3B ARID3C ARID4A ARID4B ARID5A ARID5B ARIH1 ARIH2 ARK2C ARK2N ARL1 ARL10 ARL11 ARL13A ARL13B ARL14 ARL14EP ARL14EPL ARL15 ARL16 ARL17A ARL17B ARL2 ARL2BP
ARL3 ARL4A ARL4C ARL4D ARL5A ARL5B ARL5C ARL6 ARL6IP1 ARL6IP4 ARL6IP6 ARL8A ARL8B ARL9 ARMC1 ARMC10 ARMC12 ARMC2 ARMC3 ARMC5 ARMC6 ARMC7 ARMC8 ARMC9 ARMCX2
ARMCX4 ARMCX5 ARMCX5-GPRASP2 ARMH1 ARMH2 ARMH3 ARMH4 ARMS2 ARNT ARNT2 ARPC1A ARPC1B ARPC2 ARPC3 ARPC4 ARPC4-TTLL3 ARPC5 ARPC5L ARPIN ARPIN-AP3S2 ARPP19 ARPP21 ARR3 ARRB1 ARRB2
ARRDC1 ARRDC2 ARRDC3 ARRDC4 ARRDC5 ARSA ARSB ARSD ARSG ARSI ARSJ ARSL ART3 ART5 ARTN ARVCF ARX AS3MT ASAH1 ASAH2 ASAH2B ASAP1 ASAP2 ASAP3 ASB1
ASB10 ASB11 ASB12 ASB13 ASB14 ASB15 ASB16 ASB17 ASB18 ASB2 ASB3 ASB4 ASB5 ASB6 ASB7 ASB8 ASB9 ASCC1 ASCC2 ASCC3 ASCL1 ASCL2 ASCL3 ASCL4 ASCL5
ASDURF ASF1A ASF1B ASGR1 ASGR2 ASH1L ASH2L ASL ASMT ASMTL ASNS ASNSD1 ASPA ASPDH ASPG ASPH ASPHD1 ASPM ASPN ASPRV1 ASPSCR1 ASRGL1 ASS1 ASTE1 ASTL
ASTN2 ASXL1 ASXL2 ASXL3 ASZ1 ATAD2 ATAD2B ATAD3A ATAD3B ATAD3C ATAD5 ATAT1 ATCAY ATE1 ATF1 ATF2 ATF3 ATF4 ATF5 ATF6 ATF7 ATF7-NPFF ATF7IP ATF7IP2 ATG10
ATG101 ATG12 ATG13 ATG14 ATG16L1 ATG16L2 ATG2A ATG2B ATG3 ATG4A ATG4B ATG4C ATG4D ATG5 ATG7 ATIC ATL1 ATL2 ATL3 ATM ATMIN ATN1 ATOH1 ATOH7 ATOH8
ATOSA ATOSB ATOX1 ATP10B ATP11A ATP13A2 ATP1A3 ATP1B1 ATP1B2 ATP1B3 ATP1B4 ATP23 ATP2A1 ATP2A2 ATP2B3 ATP2B4 ATP5F1A ATP5F1B ATP5F1C ATP5F1D ATP5F1E ATP5IF1 ATP5MC1 ATP5MC2 ATP5ME
ATP5MF ATP5MF-PTCD1 ATP5MG ATP5MJ ATP5PD ATP5PF ATP5PO ATP6AP1 ATP6AP2 ATP6V0A1 ATP6V0A2 ATP6V0A4 ATP6V0C ATP6V0D1 ATP6V0D2 ATP6V1A ATP6V1B1 ATP6V1B2 ATP6V1C1 ATP6V1C2 ATP6V1D ATP6V1E1 ATP6V1E2 ATP6V1F ATP6V1G1
ATP6V1G2 ATP6V1G3 ATP6V1H ATP7A ATP8A1 ATP8B1 ATP8B4 ATP9B ATPAF1 ATPAF2 ATPSCKMT ATRAID ATRIP ATRNL1 ATRX ATXN1 ATXN10 ATXN1L ATXN2 ATXN2L ATXN3 ATXN3L ATXN7 ATXN7L1 ATXN7L2
ATXN7L3 ATXN7L3B AUH AUNIP AURKA AURKAIP1 AURKB AURKC AUTS2 AVEN AVIL AVL9 AVPI1 AXDND1 AXIN1 AXIN2 AZGP1 AZI2 AZIN1 AZIN2 AZU1 B3GALNT1 B3GALNT2 B3GALT1 B3GALT4
B3GALT5 B3GALT6 B3GALT9 B3GAT1 B3GAT2 B3GAT3 B3GLCT B3GNT3 B3GNT4 B3GNT5 B3GNT6 B3GNT7 B3GNT8 B3GNT9 B4GALNT1 B4GALNT2 B4GALNT3 B4GALNT4 B4GALT3 B4GALT4 B4GALT5 B4GALT6 B4GALT7 B4GAT1 B9D1
B9D2 BAALC BAAT BABAM1 BABAM2 BACC1 BACE1 BACE2 BACH1 BACH2 BAD BAG1 BAG2 BAG3 BAG4 BAG5 BAG6 BAHCC1 BAHD1 BAIAP2 BAIAP2L1 BAIAP2L2 BAIAP3 BANF1 BANF2
BANK1 BANP BAP1 BARD1 BARHL1 BARHL2 BARX1 BARX2 BASP1 BATF BATF2 BATF3 BAX BAZ1A BAZ1B BAZ2A BAZ2B BBC3 BBIP1 BBLN BBOF1 BBOX1 BBS1 BBS10 BBS12
BBS2 BBS4 BBS5 BBS7 BBS9 BBX BCAM BCAP29 BCAR1 BCAR3 BCAS1 BCAS2 BCAS3 BCAS4 BCAT1 BCAT2 BCCIP BCDIN3D BCHE BCKDHA BCKDHB BCKDK BCL10 BCL11A BCL11B
BCL2 BCL2A1 BCL2L10 BCL2L11 BCL2L12 BCL2L13 BCL2L14 BCL2L15 BCL2L2 BCL2L2-PABPN1 BCL3 BCL6 BCL6-AS1 BCL6B BCL7A BCL7B BCL7C BCL9 BCL9L BCLAF1 BCLAF3 BCO1 BCO2 BCOR BCORL1
BCR BCS1L BDH1 BDH2 BDP1 BEAN1 BECN1 BECN2 BEGAIN BEND2 BEND3 BEND4 BEND5 BEND6 BEND7 BEST1 BEST2 BEST3 BET1 BET1L BEX1 BEX2 BEX3 BEX4 BEX5
BFAR BFSP1 BFSP2 BHLHA15 BHLHA9 BHLHE22 BHLHE23 BHLHE40 BHLHE41 BHMT BHMT2 BICC1 BICD1 BICD2 BICDL1 BICDL2 BICRA BICRAL BID BIN1 BIN2 BIN3 BIRC2 BIRC3 BIRC5
BIRC6 BIRC7 BIVM BIVM-ERCC5 BKGD BLACAT1 BLCAP BLID BLK BLM BLMH BLNK BLOC1S1 BLOC1S2 BLOC1S3 BLOC1S4 BLOC1S5 BLOC1S6 BLTP1 BLTP2 BLTP3A BLTP3B BLVRA BLVRB BLZF1
BMAL1 BMAL2 BMERB1 BMF BMI1 BMP2K BMP4 BMP7 BMPER BMPR1A BMPR1B BMS1 BMX BNC1 BNC2 BNIP1 BNIP2 BNIP5 BNIPL BOC BOD1 BOD1L1 BOD1L2 BOLA1 BOLA2
BOLA2-SMG1P6 BOLA2B BOLA3 BOLL BOP1 BORA BORCS5 BORCS6 BORCS7 BORCS8 BORCS8-MEF2B BPGM BPHL BPI BPNT1 BPNT2 BPTF BPY2 BPY2B BPY2C BRAF BRAP BRAT1 BRCA1 BRCA2
BRCC3 BRD1 BRD10 BRD2 BRD3 BRD3OS BRD4 BRD7 BRD8 BRD9 BRDT BRF1 BRF2 BRI3 BRICD5 BRINP1 BRINP3 BRIP1 BRIX1 BRK1 BRME1 BRMS1 BRMS1L BROX BRPF1
BRPF3 BRSK1 BRSK2 BRWD1 BRWD3 BSCL2 BSDC1 BSG BSN BSPH1 BSPRY BST1 BSX BTAF1 BTBD1 BTBD10 BTBD16 BTBD18 BTBD19 BTBD2 BTBD3 BTBD6 BTBD7 BTBD8 BTBD9
BTC BTD BTF3 BTF3L4 BTG1 BTG2 BTG3 BTG4 BTK BTN2A1 BTN2A2 BTN3A1 BTN3A2 BTN3A3 BTNL2 BTRC BUB1 BUB1B BUB3 BUD13 BUD23 BUD31 BX004987.1 BX664615.2 BYSL
BZW1 BZW2 C10orf105 C10orf120 C10orf143 C10orf53 C10orf62 C10orf67 C10orf71 C10orf88 C10orf90 C10orf95 C11orf16 C11orf21 C11orf24 C11orf42 C11orf52 C11orf58 C11orf65 C11orf68 C11orf71 C11orf86 C11orf91 C11orf96 C11orf97
C11orf98 C12orf42 C12orf43 C12orf56 C12orf57 C12orf60 C12orf71 C12orf75 C12orf76 C13orf42 C13orf46 C14orf119 C14orf180 C14orf39 C14orf93 C15orf40 C15orf61 C15orf62 C16orf46 C16orf78 C16orf82 C16orf86 C16orf90 C16orf95 C16orf96
C17orf100 C17orf107 C17orf114 C17orf58 C17orf75 C17orf78 C18orf54 C18orf63 C19orf12 C19orf25 C19orf33 C19orf44 C19orf47 C19orf53 C19orf67 C19orf73 C19orf81 C19orf84 C19orf85 C1D C1GALT1 C1GALT1C1 C1GALT1C1L C1orf105 C1orf115
C1orf116 C1orf122 C1orf141 C1orf146 C1orf159 C1orf167 C1orf174 C1orf185 C1orf198 C1orf202 C1orf21 C1orf216 C1orf226 C1orf232 C1orf35 C1orf50 C1orf52 C1orf53 C1orf74 C1orf87 C1orf94 C1QA C1QBP C1QC C1QTNF1
C1QTNF6 C1R C1RL C1S C2 C20orf144 C20orf173 C20orf202 C20orf203 C20orf204 C20orf96 C21orf140 C21orf58 C21orf91 C22orf15 C22orf23 C22orf31 C22orf39 C22orf42 C2CD2 C2CD2L C2CD3 C2CD4A C2CD4B C2CD4C
C2CD4D C2CD5 C2orf15 C2orf42 C2orf68 C2orf69 C2orf72 C2orf76 C2orf78 C2orf80 C2orf81 C2orf92 C3 C3orf18 C3orf22 C3orf38 C3orf49 C3orf62 C3orf70 C3orf85 C4B C4orf17 C4orf33 C4orf36 C4orf46
C4orf50 C4orf51 C4orf54 C5 C5AR1 C5orf22 C5orf24 C5orf34 C5orf47 C5orf52 C5orf58 C5orf63 C6orf118 C6orf132 C6orf136 C6orf141 C6orf163 C6orf52 C6orf62 C6orf89 C7orf25 C7orf33 C7orf57 C7orf78 C8orf33
C8orf34 C8orf44-SGK3 C8orf48 C8orf58 C8orf74 C8orf76 C8orf82 C8orf88 C8orf89 C8orf90 C9 C9orf152 C9orf153 C9orf40 C9orf43 C9orf50 C9orf57 C9orf72 C9orf78 C9orf85 CA1 CA10 CA11 CA13 CA14
CA2 CA3 CA4 CA5A CA5B CA7 CA8 CAAP1 CAB39 CAB39L CABCOCO1 CABIN1 CABLES1 CABLES2 CABP1 CABP2 CABP4 CABP5 CABS1 CABYR CACNA1A CACNA1D CACNA1E CACNA1F CACNA2D1
CACNA2D2 CACNA2D3 CACNA2D4 CACNB1 CACNB2 CACNB3 CACNB4 CACTIN CACUL1 CACYBP CAD CADM1 CADM3 CADPS CADPS2 CAGE1 CALB1 CALB2 CALCOCO1 CALCOCO2 CALCRL CALD1 CALHM4 CALHM6 CALM1
CALM2 CALM3 CALML3 CALML4 CALML5 CALML6 CALN1 CALR CALR3 CALU CALY CAMK1 CAMK1G CAMK2A CAMK2B CAMK2D CAMK2G CAMK2N1 CAMK2N2 CAMK4 CAMKK1 CAMKK2 CAMKMT CAMKV CAMLG
CAMSAP1 CAMSAP2 CAMSAP3 CAMTA1 CAMTA2 CAND1 CAND2 CANT1 CANX CAP1 CAP2 CAPG CAPN1 CAPN10 CAPN11 CAPN12 CAPN13 CAPN14 CAPN15 CAPN2 CAPN3 CAPN5 CAPN6 CAPN7 CAPN8
CAPN9 CAPNS1 CAPNS2 CAPRIN1 CAPRIN2 CAPS CAPS2 CAPSL CAPZA1 CAPZA2 CAPZA3 CAPZB CARD10 CARD11 CARD14 CARD16 CARD18 CARD6 CARD8 CARD9 CARF CARHSP1 CARM1 CARMIL1 CARMIL2
CARMIL3 CARNMT1 CARNS1 CARS1 CARS2 CASC3 CASD1 CASK CASKIN1 CASKIN2 CASP1 CASP10 CASP12 CASP14 CASP2 CASP3 CASP4 CASP5 CASP6 CASP7 CASP8 CASP8AP2 CASP9 CASQ1 CASQ2
CASS4 CAST CASTOR1 CASTOR2 CASZ1 CAT CATIP CATSPER2 CATSPERB CATSPERG CATSPERQ CATSPERT CATSPERZ CAV1 CAV2 CAVIN1 CAVIN2 CAVIN3 CAVIN4 CBARP CBFA2T2 CBFA2T3 CBFB CBL CBLB
CBLC CBLL1 CBLL2 CBLN2 CBLN3 CBR1 CBR3 CBR4 CBS CBX1 CBX2 CBX3 CBX4 CBX5 CBX6 CBX7 CBX8 CBY1 CBY2 CBY3 CC2D1A CC2D1B CC2D2A CC2D2B CCAR1
CCAR2 CCDC102A CCDC102B CCDC106 CCDC110 CCDC112 CCDC116 CCDC117 CCDC12 CCDC120 CCDC121 CCDC122 CCDC124 CCDC125 CCDC126 CCDC127 CCDC13 CCDC136 CCDC137 CCDC138 CCDC14 CCDC141 CCDC142 CCDC144A CCDC146
CCDC148 CCDC149 CCDC15 CCDC150 CCDC152 CCDC154 CCDC157 CCDC158 CCDC159 CCDC160 CCDC166 CCDC169 CCDC169-SOHLH2 CCDC17 CCDC170 CCDC171 CCDC172 CCDC174 CCDC175 CCDC177 CCDC178 CCDC179 CCDC18 CCDC180 CCDC181
CCDC182 CCDC183 CCDC184 CCDC185 CCDC186 CCDC187 CCDC190 CCDC191 CCDC192 CCDC194 CCDC195 CCDC196 CCDC197 CCDC198 CCDC200 CCDC22 CCDC24 CCDC25 CCDC27 CCDC28A CCDC28B CCDC3 CCDC30 CCDC32 CCDC33
CCDC34 CCDC38 CCDC39 CCDC40 CCDC42 CCDC43 CCDC47 CCDC50 CCDC51 CCDC54 CCDC57 CCDC59 CCDC6 CCDC60 CCDC61 CCDC62 CCDC63 CCDC66 CCDC68 CCDC69 CCDC7 CCDC70 CCDC71 CCDC71L CCDC73
CCDC74A CCDC74B CCDC77 CCDC78 CCDC8 CCDC80 CCDC81 CCDC82 CCDC83 CCDC85A CCDC85B CCDC85C CCDC86 CCDC87 CCDC88A CCDC88B CCDC88C CCDC89 CCDC9 CCDC90B CCDC91 CCDC92 CCDC92B CCDC93 CCDC97
CCDC9B CCER1 CCER2 CCHCR1 CCIN CCKBR CCL13 CCL15 CCL28 CCM2 CCM2L CCNA1 CCNA2 CCNB1 CCNB1IP1 CCNB2 CCNB3 CCNC CCND1 CCND2 CCND3 CCNDBP1 CCNE1 CCNE2 CCNF
CCNG1 CCNG2 CCNH CCNI CCNI2 CCNJ CCNJL CCNK CCNL1 CCNL2 CCNO CCNP CCNQ CCNT1 CCNT2 CCNY CCNYL1 CCNYL1B CCP110 CCPG1 CCR3 CCR8 CCR9 CCS CCSAP
CCSER1 CCSER2 CCT2 CCT3 CCT4 CCT5 CCT6A CCT6B CCT7 CCT8 CCT8L2 CCZ1 CCZ1B CD163 CD163L1 CD164 CD177 CD1C CD1E CD2 CD200 CD200R1 CD209 CD22 CD226
CD24 CD247 CD276 CD2AP CD2BP2 CD300A CD300E CD300LB CD300LF CD300LG CD36 CD37 CD38 CD3D CD3G CD4 CD40LG CD44 CD46 CD47 CD5 CD55 CD59 CD68 CD7
CD70 CD72 CD79A CD80 CD82 CD86 CD8A CD8B CD96 CD99 CD99L2 CDA CDADC1 CDAN1 CDC123 CDC14A CDC14B CDC16 CDC20 CDC20B CDC23 CDC25A CDC25B CDC25C CDC26
CDC27 CDC34 CDC37 CDC37L1 CDC40 CDC42 CDC42BPA CDC42BPB CDC42BPG CDC42EP1 CDC42EP2 CDC42EP3 CDC42EP4 CDC42EP5 CDC42SE1 CDC42SE2 CDC45 CDC50A CDC5L CDC6 CDC7 CDC73 CDCA2 CDCA3 CDCA4
CDCA5 CDCA7 CDCA7L CDCA8 CDCP1 CDH11 CDH13 CDH16 CDH17 CDH18 CDH19 CDH2 CDH23 CDH26 CDH3 CDH5 CDH8 CDH9 CDHR1 CDHR3 CDHR4 CDHR5 CDIN1 CDIP1 CDK1
CDK10 CDK11A CDK11B CDK12 CDK13 CDK14 CDK15 CDK16 CDK17 CDK18 CDK19 CDK2 CDK20 CDK2AP1 CDK2AP2 CDK3 CDK4 CDK5 CDK5R1 CDK5R2 CDK5RAP1 CDK5RAP2 CDK5RAP3 CDK6 CDK7
CDK8 CDK9 CDKAL1 CDKL1 CDKL2 CDKL3 CDKL4 CDKL5 CDKN1A CDKN1B CDKN1C CDKN2A CDKN2AIP CDKN2B CDKN2C CDKN2D CDKN3 CDNF CDO1 CDPF1 CDR2 CDR2L CDRT15 CDRT15L2 CDRT4
CDT1 CDV3 CDX1 CDX2 CDX4 CDY1 CDY1B CDY2A CDY2B CDYL CDYL2 CEACAM1 CEACAM18 CEACAM19 CEACAM3 CEACAM5 CEACAM6 CEACAM8 CEBPA CEBPB CEBPD CEBPE CEBPG CEBPZ CECR2
CELA1 CELA2B CELA3A CELA3B CELF1 CELF2 CELF3 CELF4 CELF5 CELF6 CELSR1 CEMIP CEMIP2 CEMP1 CENATAC CENPA CENPB CENPC CENPE CENPF CENPH CENPI CENPK CENPL CENPM
CENPN CENPO CENPP CENPQ CENPS CENPS-CORT CENPT CENPU CENPV CENPVL1 CENPVL2 CENPVL3 CENPW CENPX CEP104 CEP112 CEP120 CEP126 CEP128 CEP131 CEP135 CEP15 CEP152 CEP162 CEP164
CEP170 CEP170B CEP19 CEP192 CEP20 CEP250 CEP290 CEP295 CEP295NL CEP350 CEP41 CEP43 CEP44 CEP55 CEP57 CEP57L1 CEP63 CEP68 CEP70 CEP72 CEP76 CEP78 CEP83 CEP85 CEP85L
CEP89 CEP95 CEP97 CERCAM CERK CERKL CERS3 CERS4 CERT1 CES1 CES2 CES3 CES4A CES5A CETN1 CETN2 CETN3 CETP CFAP100 CFAP107 CFAP119 CFAP126 CFAP141 CFAP144 CFAP157
CFAP161 CFAP184 CFAP20 CFAP206 CFAP20DC CFAP210 CFAP221 CFAP251 CFAP263 CFAP276 CFAP298 CFAP298-TCP10L CFAP299 CFAP300 CFAP36 CFAP410 CFAP418 CFAP43 CFAP44 CFAP45 CFAP46 CFAP47 CFAP52 CFAP53 CFAP54
CFAP57 CFAP58 CFAP61 CFAP65 CFAP68 CFAP69 CFAP70 CFAP73 CFAP74 CFAP77 CFAP90 CFAP91 CFAP92 CFAP95 CFAP96 CFAP97 CFAP97D1 CFAP97D2 CFAP99 CFD CFDP1 CFH CFHR2 CFHR5 CFL1
CFL2 CFLAR CFP CFTR CGA CGAS CGB1 CGB2 CGGBP1 CGN CGNL1 CGREF1 CGRRF1 CHAC1 CHAC2 CHAD CHADL CHAF1A CHAF1B CHAMP1 CHAT CHCHD1 CHCHD10 CHCHD2 CHCHD3
CHCHD4 CHCHD5 CHCHD6 CHCHD7 CHCT1 CHD1 CHD1L CHD2 CHD3 CHD4 CHD5 CHD6 CHD7 CHD8 CHD9 CHD9NB CHDH CHEK1 CHEK2 CHERP CHFR CHGA CHGB CHI3L1 CHI3L2
CHIA CHIC2 CHID1 CHKA CHKB CHLSN CHM CHML CHMP1A CHMP1B CHMP2A CHMP2B CHMP3 CHMP4A CHMP4B CHMP4C CHMP5 CHMP6 CHMP7 CHN1 CHN2 CHODL CHORDC1 CHP1 CHP2
CHPF CHPF2 CHRAC1 CHRDL2 CHRFAM7A CHRM5 CHRNA10 CHRNA2 CHRNA3 CHRNA4 CHRNA5 CHRNA6 CHRNB1 CHRNB3 CHRND CHRNE CHST1 CHST10 CHST11 CHST13 CHST15 CHST4 CHST5 CHST6 CHST7
CHST8 CHST9 CHSY1 CHSY3 CHTF18 CHTF8 CHTOP CHUK CHURC1 CHURC1-FNTB CIAO1 CIAO2A CIAO2B CIAO3 CIAPIN1 CIART CIB1 CIB2 CIB3 CIB4 CIBAR1 CIBAR2 CIC CIDEA CIDEB
CIDEC CIITA CILK1 CIMAP1A CIMAP1B CIMAP1C CIMAP1D CIMAP2 CIMAP3 CIMIP1 CIMIP2A CIMIP2B CIMIP2C CIMIP3 CIMIP4 CIMIP5 CIMIP6 CIMIP7 CINP CIP2A CIPC CIRBP CIROZ CIRSR CISD3
CISH CIT CITED1 CITED2 CITED4 CIZ1 CKAP2 CKAP2L CKAP4 CKAP5 CKB CKLF CKM CKMT1A CKMT1B CKMT2 CKS1B CKS2 CLASP1 CLASP2 CLASRP CLBA1 CLC CLCC1 CLCN3
CLCN5 CLCNKB CLDN10 CLDN15 CLDN6 CLDN7 CLDND1 CLDND2 CLEC10A CLEC12A CLEC16A CLEC18A CLEC1A CLEC1B CLEC20A CLEC2B CLEC2D CLEC2L CLEC3B CLEC4A CLEC4C CLEC4D CLEC4E CLEC4G CLEC4M
CLEC5A CLEC7A CLGN CLHC1 CLIC1 CLIC2 CLIC3 CLIC4 CLIC5 CLIC6 CLINT1 CLIP1 CLIP2 CLIP3 CLIP4 CLK1 CLK2 CLK3 CLK4 CLMB CLMN CLN3 CLN5 CLN6 CLNK
CLNS1A CLOCK CLP1 CLPB CLPP CLPS CLPSL1 CLPTM1 CLPX CLRN1 CLSPN CLSTN3 CLTA CLTB CLTC CLTCL1 CLU CLUH CLUL1 CLVS1 CLVS2 CLXN CLYBL CMA1 CMAS
CMBL CMC1 CMC2 CMC4 CMIP CMKLR2 CMPK1 CMPK2 CMSS1 CMTM1 CMTM3 CMTR1 CMTR2 CMYA5 CNBD1 CNBD2 CNBP CNDP1 CNDP2 CNFN CNGA1 CNGB1 CNGB3 CNKSR1 CNKSR2
CNKSR3 CNMD CNN1 CNN2 CNN3 CNOT1 CNOT10 CNOT11 CNOT12 CNOT2 CNOT3 CNOT4 CNOT6 CNOT6L CNOT7 CNOT8 CNOT9 CNP CNPY1 CNPY2 CNPY3 CNPY4 CNR1 CNRIP1 CNST
CNTD1 CNTF CNTFR CNTLN CNTN1 CNTN2 CNTN3 CNTN4 CNTN5 CNTNAP2 CNTNAP3 CNTNAP3B CNTNAP3C CNTRL CNTROB COA4 COA5 COA6 COA7 COA8 COASY COBL COBLL1 COCH COG1
COG2 COG3 COG4 COG5 COG6 COG7 COG8 COIL COL11A1 COL11A2 COL12A1 COL13A1 COL14A1 COL15A1 COL16A1 COL17A1 COL18A1 COL19A1 COL1A1 COL20A1 COL21A1 COL22A1 COL23A1 COL25A1 COL27A1
COL28A1 COL3A1 COL4A1 COL4A2 COL4A3 COL4A4 COL4A5 COL5A2 COL6A1 COL6A2 COL6A3 COL6A5 COL6A6 COL7A1 COL8A2 COL9A2 COL9A3 COLEC11 COLGALT1 COLGALT2 COLQ COMMD1 COMMD10 COMMD2 COMMD3
COMMD3-BMI1 COMMD4 COMMD5 COMMD6 COMMD7 COMMD8 COMMD9 COMP COMT COMTD1 COP1 COPA COPB1 COPB2 COPE COPG1 COPG2 COPRS COPS2 COPS3 COPS4 COPS5 COPS6 COPS7A COPS7B
COPS8 COPS9 COPZ1 COPZ2 COQ10A COQ10B COQ3 COQ4 COQ5 COQ6 COQ7 COQ8A COQ8B COQ9 CORIN CORO1A CORO1B CORO1C CORO2A CORO2B CORO6 CORO7 CORO7-PAM16 COTL1 COX10
COX16 COX17 COX19 COX4I1 COX5A COX5B COX6A2 COX6B1 COX6B2 COX7A1 COX7A2 COX7A2L COX7B COX7B2 COXFA4L3 CP CPA1 CPA4 CPA5 CPAMD8 CPAP CPD CPE CPEB1 CPEB2
CPEB3 CPEB4 CPED1 CPHXL CPHXL2 CPLANE1 CPLANE2 CPLX1 CPLX2 CPLX3 CPLX4 CPM CPN1 CPNE1 CPNE2 CPNE3 CPNE4 CPNE5 CPNE6 CPNE7 CPNE8 CPNE9 CPO CPPED1 CPQ
CPS1 CPSF1 CPSF2 CPSF3 CPSF4 CPSF4L CPSF6 CPSF7 CPT1A CPT1C CPT2 CPTP CPVL CPXCR1 CPXM2 CPZ CR2 CRABP1 CRABP2 CRACD CRACDL CRACR2A CRACR2B CRADD CRAMP1
CRAT CRB1 CRB2 CRBN CRCP CRCT1 CREB1 CREB3L1 CREB3L2 CREB3L3 CREB3L4 CREB5 CREBBP CREBL2 CREBRF CREBZF CRELD1 CRELD2 CREM CRIM1 CRIP1 CRIP2 CRIP3 CRIPT CRIPTO
CRIPTO3 CRISP3 CRISPLD1 CRISPLD2 CRK CRKL CRLF1 CRLF3 CRMP1 CRNKL1 CRNN CROCC CROCC2 CROT CRP CRPPA CRTAC1 CRTC1 CRTC2 CRTC3 CRX CRY1 CRY2 CRYAA CRYAB
CRYBA1 CRYBA2 CRYBA4 CRYBB1 CRYBB2 CRYBB3 CRYBG1 CRYBG2 CRYBG3 CRYGA CRYGB CRYGC CRYGD CRYGN CRYGS CRYL1 CRYM CRYZ CRYZL1 CS CSAD CSAG1 CSAG2 CSAG3 CSDC2
CSDE1 CSE1L CSF1 CSF1R CSF2RB CSF3R CSGALNACT1 CSGALNACT2 CSH1 CSH2 CSHL1 CSK CSKMT CSMD2 CSN1S1 CSNK1A1 CSNK1A1L CSNK1D CSNK1E CSNK1G1 CSNK1G2 CSNK1G3 CSNK2A1 CSNK2A2 CSNK2A2IP
CSNK2A3 CSNK2B CSPP1 CSRNP1 CSRNP2 CSRNP3 CSRP1 CSRP2 CSRP3 CSTA CSTB CSTF1 CSTF2 CSTF2T CSTF3 CSTPP1 CT45A1 CT45A10 CT45A2 CT45A3 CT45A5 CT45A6 CT45A7 CT45A8 CT45A9
CT47A1 CT47A10 CT47A11 CT47A12 CT47A2 CT47A3 CT47A4 CT47A5 CT47A6 CT47A7 CT47A8 CT47A9 CT47B1 CT47C1 CT55 CT83 CTAG1A CTAG1B CTAG2 CTBP1 CTBP2 CTBS CTC1 CTCF CTCFL
CTDNEP1 CTDP1 CTDSP1 CTDSP2 CTDSPL CTDSPL2 CTF1 CTH CTHRC1 CTIF CTLA4 CTNNA1 CTNNA2 CTNNA3 CTNNAL1 CTNNB1 CTNNBIP1 CTNNBL1 CTNND1 CTNND2 CTNS CTPS1 CTPS2 CTR9 CTRB1
CTRB2 CTSA CTSB CTSC CTSD CTSE CTSF CTSG CTSH CTSK CTSL CTSO CTSS CTSV CTSW CTSZ CTTN CTTNBP2 CTTNBP2NL CTU1 CTU2 CUBN CUEDC1 CUEDC2 CUL1
CUL2 CUL3 CUL4A CUL4B CUL5 CUL7 CUL9 CUTA CUTC CUX1 CUX2 CWC15 CWC22 CWC25 CWC27 CWF19L1 CWF19L2 CXCL16 CXCR2 CXorf38 CXorf49 CXorf49B CXorf49C CXorf51A CXorf51B
CXorf58 CXorf65 CXXC1 CXXC4 CXXC5 CYB561A3 CYB561D1 CYB5A CYB5B CYB5D1 CYB5D2 CYB5R1 CYB5R2 CYB5R3 CYB5R4 CYB5R5 CYBA CYBC1 CYCS CYFIP1 CYFIP2 CYGB CYLC1 CYLC2 CYLD
CYP11A1 CYP11B1 CYP11B2 CYP17A1 CYP19A1 CYP1A1 CYP1B1 CYP20A1 CYP21A2 CYP24A1 CYP26A1 CYP26B1 CYP27A1 CYP27B1 CYP27C1 CYP2A13 CYP2A6 CYP2A7 CYP2B6 CYP2C18 CYP2C19 CYP2C8 CYP2C9 CYP2E1 CYP2F1
CYP2J2 CYP2R1 CYP2S1 CYP2W1 CYP3A4 CYP3A43 CYP3A5 CYP3A7-CYP3A51P CYP46A1 CYP4A11 CYP4A22 CYP4B1 CYP4F11 CYP4F12 CYP4F2 CYP4F3 CYP4F8 CYP4X1 CYP51A1 CYP7A1 CYP8B1 CYREN CYRIA CYRIB CYS1
CYSLTR2 CYSRT1 CYSTM1 CYTH1 CYTH2 CYTH3 CYTH4 CYTIP CZIB D2HGDH DAAM1 DAAM2 DAB1 DAB2 DAB2IP DACH1 DACH2 DACT1 DACT2 DACT3 DALRD3 DAO DAOA DAP DAP3
DAPK2 DAPK3 DAPL1 DAPP1 DARS1 DARS2 DAW1 DAXX DAZ1 DAZ2 DAZ3 DAZ4 DAZAP1 DAZAP2 DAZL DBF4 DBF4B DBH DBI DBN1 DBNDD1 DBNDD2 DBNL DBP DBR1
DBT DBX1 DBX2 DCAF1 DCAF10 DCAF11 DCAF12 DCAF12L1 DCAF12L2 DCAF13 DCAF15 DCAF16 DCAF17 DCAF4 DCAF4L1 DCAF4L2 DCAF5 DCAF6 DCAF7 DCAF8 DCAF8L1 DCAF8L2 DCAKD DCANP1 DCBLD2
DCC DCDC1 DCDC2 DCDC2B DCDC2C DCHS2 DCK DCLK1 DCLK2 DCLRE1A DCLRE1B DCLRE1C DCN DCP1A DCP1B DCP2 DCPH1 DCPS DCTD DCTN1 DCTN2 DCTN3 DCTN4 DCTN5 DCTN6
DCTPP1 DCUN1D1 DCUN1D2 DCUN1D3 DCUN1D4 DCUN1D5 DCX DCXR DDA1 DDAH1 DDAH2 DDB1 DDB2 DDC DDHD1 DDHD2 DDI1 DDI2 DDIAS DDIT3 DDIT4 DDIT4L DDN DDO DDOST
DDR1 DDR2 DDRGK1 DDT DDTL DDX1 DDX10 DDX11 DDX17 DDX18 DDX19A DDX19B DDX20 DDX21 DDX23 DDX24 DDX25 DDX27 DDX28 DDX31 DDX39A DDX39B DDX3X DDX3Y DDX4
DDX41 DDX42 DDX43 DDX46 DDX47 DDX49 DDX5 DDX50 DDX51 DDX52 DDX53 DDX54 DDX55 DDX56 DDX59 DDX6 DDX60 DDX60L DEAF1 DECR1 DECR2 DEDD DEDD2 DEF6 DEF8
DEFB112 DEGS2 DEK DELE1 DEMA1 DENND10 DENND11 DENND1A DENND1B DENND1C DENND2A DENND2B DENND2C DENND2D DENND3 DENND4A DENND4B DENND4C DENND5A DENND5B DENND6A DENND6B DENR DEPDC1 DEPDC1B
DEPDC4 DEPDC5 DEPDC7 DEPP1 DEPTOR DERA DERL2 DERL3 DERPC DES DESI1 DESI2 DET1 DEUP1 DFFA DFFB DGCR6 DGCR6L DGCR8 DGKA DGKB DGKD DGKE DGKG DGKH
DGKI DGKK DGKQ DGKZ DGLUCY DGUOK DHCR24 DHCR7 DHDDS DHDH DHFR DHFR2 DHODH DHPS DHRS1 DHRS11 DHRS12 DHRS13 DHRS2 DHRS3 DHRS4 DHRS4L2 DHRS7 DHRS7B DHRS7C
DHRS9 DHRSX DHTKD1 DHX15 DHX16 DHX29 DHX30 DHX32 DHX33 DHX34 DHX35 DHX36 DHX37 DHX38 DHX40 DHX57 DHX58 DHX8 DHX9 DIABLO DIAPH1 DIAPH2 DIAPH3 DICER1 DIDO1
DIMT1 DIO1 DIO2 DIO3 DIP2A DIP2B DIP2C DIPK1A DIPK1B DIPK1C DIPK2A DIRAS1 DIRAS2 DIRAS3 DIS3 DIS3L DIS3L2 DISC1 DISP1 DISP3 DIXDC1 DKC1 DKK2 DKKL1 DLAT
DLC1 DLD DLEC1 DLEU7 DLG1 DLG2 DLG3 DLG4 DLG5 DLGAP1 DLGAP2 DLGAP3 DLGAP4 DLGAP5 DLK1 DLL1 DLL3 DLST DLX1 DLX2 DLX3 DLX4 DLX5 DLX6 DMAC2
DMAC2L DMAP1 DMBT1 DMBX1 DMC1 DMD DMGDH DMKN DMPK DMRT1 DMRT2 DMRT3 DMRTA1 DMRTA2 DMRTB1 DMRTC1 DMRTC1B DMRTC2 DMTF1 DMTN DMWD DMXL1 DNA2 DNAAF1 DNAAF10
DNAAF11 DNAAF19 DNAAF2 DNAAF3 DNAAF4 DNAAF5 DNAAF6 DNAAF8 DNAAF9 DNAH1 DNAH10 DNAH11 DNAH12 DNAH14 DNAH17 DNAH2 DNAH3 DNAH5 DNAH6 DNAH7 DNAH8 DNAH9 DNAI1 DNAI2 DNAI3
DNAI4 DNAI7 DNAJA1 DNAJA2 DNAJA3 DNAJA4 DNAJB1 DNAJB11 DNAJB13 DNAJB14 DNAJB2 DNAJB4 DNAJB5 DNAJB6 DNAJB7 DNAJB8 DNAJB9 DNAJC10 DNAJC11 DNAJC12 DNAJC17 DNAJC18 DNAJC19 DNAJC2 DNAJC21
DNAJC24 DNAJC25-GNG10 DNAJC27 DNAJC28 DNAJC3 DNAJC4 DNAJC5B DNAJC6 DNAJC7 DNAJC8 DNAJC9 DNAL1 DNAL4 DNALI1 DNASE1 DNASE1L1 DNASE1L3 DNASE2 DNASE2B DND1 DNHD1 DNLZ DNM1 DNM1L DNM2
DNM3 DNMBP DNMT1 DNMT3A DNMT3B DNMT3L DNPEP DNPH1 DNTT DNTTIP1 DNTTIP2 DOC2A DOC2B DOCK1 DOCK10 DOCK11 DOCK2 DOCK3 DOCK4 DOCK5 DOCK6 DOCK7 DOCK8 DOCK9 DOHH
DOK1 DOK2 DOK3 DOK4 DOK5 DOK6 DOK7 DONSON DOP1A DOP1B DORIP1 DOT1L DPCD DPEP1 DPEP2 DPEP2NB DPEP3 DPF1 DPF2 DPF3 DPH1 DPH2 DPH3 DPH5 DPH6
DPH7 DPM1 DPP10 DPP3 DPP4 DPP6 DPP8 DPP9 DPPA2 DPPA3 DPPA4 DPPA5 DPRX DPY19L1 DPY19L2 DPY30 DPYD DPYS DPYSL2 DPYSL3 DPYSL4 DPYSL5 DQX1 DR1 DRAM1
DRAP1 DRC1 DRC10 DRC11 DRC11L DRC12 DRC2 DRC3 DRC4 DRC5 DRC7 DRC8 DRC9 DRD2 DRG1 DRG2 DRGX DRICH1 DROSHA DRP2 DSCAML1 DSCC1 DSE DSG2 DSN1
DSP DST DSTN DSTYK DTD1 DTD2 DTHD1 DTL DTNA DTNB DTNBP1 DTWD1 DTWD2 DTX1 DTX2 DTX3 DTX3L DTX4 DTYMK DUOX1 DUOXA1 DUS1L DUS2 DUS3L DUS4L
DUSP1 DUSP10 DUSP11 DUSP12 DUSP13B DUSP14 DUSP15 DUSP16 DUSP18 DUSP19 DUSP2 DUSP21 DUSP22 DUSP23 DUSP26 DUSP28 DUSP29 DUSP3 DUSP4 DUSP5 DUSP6 DUSP7 DUSP8 DUSP9 DUT
DUX4 DUXA DUXB DVL1 DVL2 DVL3 DXO DYDC1 DYDC2 DYM DYNC1H1 DYNC1I1 DYNC1I2 DYNC1LI1 DYNC1LI2 DYNC2H1 DYNC2I1 DYNC2I2 DYNC2LI1 DYNLL1 DYNLL2 DYNLRB1 DYNLRB2 DYNLT1 DYNLT2
DYNLT2B DYNLT3 DYNLT4 DYNLT5 DYRK1A DYRK1B DYRK2 DYRK3 DYRK4 DYSF DYTN DZANK1 DZIP1 DZIP1L DZIP3 E2F1 E2F2 E2F3 E2F4 E2F5 E2F6 E2F7 E2F8 E4F1 EAF1
EAF2 EAPP EARS2 EBAG9 EBAG9UORF EBF1 EBF2 EBF3 EBF4 EBLN2 EBNA1BP2 ECD ECE1 ECEL1 ECH1 ECHDC1 ECHDC2 ECHDC3 ECHS1 ECI1 ECI2 ECPAS ECRG4 ECSIT ECT2
ECT2L EDA EDARADD EDC3 EDC4 EDEM1 EDEM2 EDEM3 EDF1 EDN3 EDRF1 EEA1 EED EEF1A1 EEF1A2 EEF1AKMT1 EEF1AKMT2 EEF1AKMT3 EEF1AKMT4 EEF1B2 EEF1D EEF1E1 EEF1G EEF2 EEF2K
EEF2KMT EEFSEC EEIG1 EEIG2 EEPD1 EFCAB10 EFCAB11 EFCAB12 EFCAB13 EFCAB3 EFCAB5 EFCAB6 EFCAB7 EFCAB8 EFCAB9 EFCC1 EFEMP1 EFEMP2 EFHB EFHC1 EFHC2 EFHD1 EFHD2 EFL1 EFNA2
EFR3A EFR3B EFS EFTUD2 EGFLAM EGLN1 EGLN2 EGLN3 EGR1 EGR2 EGR3 EGR4 EHBP1 EHBP1L1 EHD1 EHD2 EHD3 EHD4 EHF EHHADH EHMT1 EHMT2 EI24 EID1 EID2
EID2B EID3 EIF1 EIF1AD EIF1AX EIF1AY EIF1B EIF2A EIF2AK1 EIF2AK2 EIF2AK3 EIF2AK4 EIF2B1 EIF2B2 EIF2B3 EIF2B4 EIF2B5 EIF2D EIF2S1 EIF2S2 EIF2S3 EIF2S3B EIF3A EIF3B EIF3C
EIF3CL EIF3D EIF3E EIF3F EIF3G EIF3H EIF3I EIF3J EIF3K EIF3L EIF3M EIF4A1 EIF4A2 EIF4A3 EIF4B EIF4E EIF4E1B EIF4E2 EIF4E3 EIF4EBP1 EIF4EBP2 EIF4EBP3 EIF4ENIF1 EIF4G1 EIF4G2
EIF4G3 EIF4H EIF5 EIF5A EIF5A2 EIF5AL1 EIF5B EIF6 EIPR1 ELAC1 ELAC2 ELAPOR1 ELAPOR2 ELAVL1 ELAVL2 ELAVL3 ELAVL4 ELF1 ELF2 ELF3 ELF4 ELF5 ELK1 ELK3 ELK4
ELL ELL2 ELL3 ELMO1 ELMO2 ELMO3 ELMOD1 ELMOD2 ELMOD3 ELN ELOA ELOA2 ELOB ELOC ELOF1 ELOVL5 ELP1 ELP2 ELP3 ELP4 ELP5 ELP6 ELSPBP1 EMC10 EMC2
EMC4 EMC8 EMC9 EMCN EME1 EME2 EMG1 EMID1 EMILIN1 EML1 EML2 EML3 EML4 EML5 EML6 EMP1 EMP3 EMSY EMX1 EMX2 EN1 EN2 ENAH ENAM ENC1
ENDOG ENDOV ENGASE ENHO ENKD1 ENKUR ENO1 ENO2 ENO3 ENO4 ENOPH1 ENOSF1 ENOX1 ENOX2 ENPP2 ENPP3 ENPP6 ENPP7 ENSA ENSG00000111780 ENSG00000131152 ENSG00000142539 ENSG00000144785 ENSG00000173867 ENSG00000196826

Gene class: Predicted intracellular proteins
